Comamonas terrigena: curated Gene Ontology annotations
Source: UniProt-GOA
Evidence codes: EXP inferred from experiment; IDA direct assay

catalase activity (molecular function, GO:0004096)
- P83657 (Catalase-1): enables, EXP PMID:15177292; enables, EXP PMID:12094731

response to hydrogen peroxide (biological process, GO:0042542)
- P83657: involved in, IDA PMID:12094731
